DLX3 (distal-less homeobox 3)
Homo sapiens, ChEA3 tissue library, skin

Content: genes co-expressed with the factor in samples of this tissue

Co-expressed genes (300):
KRT78 DLX5 WFDC5 ZNF750 LCE2B ZBTB7C KPLCE LCE2A KLK11 TMEM184A SDR16C5 EPHX3 LCE1E LY6G6C TMEM79 FAM25A NCCRP1 ATP6V1C2 CDSN FOXN1 GDPD3 KRT1 ANKRD22 SACK1C IL22RA1
LORICRIN BICDL2 ALOX12B PSORS1C1 CSTA SOX7 THEM5 NKPD1 IL37 BNIPL ZBTB7A ANXA9 PIK3C2B KLK1 EFNA3 PLBD1 CERS3 MAB21L4 C6orf132 LCE1C KLK8 NECTIN4 SH3RF2 CYP26B1 PSORS1C2
KPRP LCE6A PERP TREX2 ALOXE3 CYP4F22 CIDEB RP11-599B13.9 GATA3 TGM5 RAPGEFL1 BSPRY SLURP1 PTK6 XG TM7SF2 DEGS2 DUOXA1 TINCR IL36RN VSIG10L TMPRSS13 KRT80 SERPINA12 TTC22
BPIFC LYPD5 CCDC120 HS3ST6 LRATD1 IL20RA TP53AIP1 CTNNBIP1 GRHL3 SP6 MUC15 ARG1 SLC39A2 LGALSL OTX1 ANKRD35 MAFB ALDH3B2 LIPM GSDMA LCE2D CALML5 PGLYRP4 TRIM29 PPP2R2C
LYPD3 PROM2 RNF39 DOK4 ESYT3 FAM110A DAPL1 UNC93A LCE3D RHOV ATG9B CXCL14 ANO8 DMKN ESPN YBX3 MAPK13 CEBPA AQP3 SLC28A3 ALDH2 CARMIL3 PGLYRP3 BMP7 LYNX1
ACER1 NDRG4 VIPR1 ARHGAP40 HEBP2 C5orf46 LCE2C CASZ1 WNT4 KCTD1 PPP1R13L EPHB6 SLC5A1 CWH43 ELMOD1 LPAR5 EGR3 ABLIM2 ITM2B PAQR7 EPN3 LCE1F PPP1R13B IGSF22 HOPX
CAPNS2 ASPRV1 POU2F3 SLC46A2 OTOP3 NMU ZNF385A PARD6G WIF1 GP1BB TRIM7 PKP1 TACSTD2 RP11-542C16.2 ESRP2 TUFT1 PLA2G4B DUOX1 CHP2 SULT2B1 PDZD2 SDR42E1 NOD2 AZGP1P1 CHRNE
RASAL1 SBSN AC025335.1 TPRG1 MFSD6 SPTSSB RAB25 GGT6 MYRFL NMNAT3 BLNK FZD10 RDH12 GRHL1 MTCO2P12 EPS8L1 KRT9 PNPLA1 KRTAP20-2 HBG1 FAM25G AHSP FBRSL1 CD164L2 KLK7
PLA2G4E PLA2G4F KLF5 AADACL2 MT-ND6 PLEKHN1 GLTP USH1G SLCO3A1 CASP14 DBP SLC31A2 PIM1 PLB1 BARX2 HR BICDL1 ELOVL7 PERM1 ABLIM1 NOL3 KLK10 BICD2 AC104389.1 KLF8
SDCBP2 GPR157 PLA2G4D NIPAL4 MCUR1 SCNN1B JUP ASCL2 ACAD9 WIPF2 DEFB1 AQP5 KLF4 CYP4F12 RP11-277B15.1 FAM25EP GRHL2 USP2 SPINK7 PRG4 FSCN3 MAST4 SSX5 IL1R2 TGM6
RAB3D TUBA4A HTR3A AC130360.8 KLF3 PRRG4 CYP2C18 SERPINB12 CLDN1 RPL36AP39 CTC-518B2.8 FETUB KLC3 IL32 SYTL1 RP4-604G5.3 HLF C2CD4B GRB7 HBZ ENDOU LTB4R EXPH5 MPP7 NGEF
ADAP2 TBC1D3I KRT10 RDH13 IFFO2 H2AJ AD000671.6 BTBD16 CPA4 IFITM10 MYO6 CHMP4C TBC1D3L SLC22A23 LCE5A CES4A EVPL EPHB3 FBXO45 RPL12P35 FOSL2 NDRG2 IRX4 NPM1P14 SH3GLB2
